Cell type: Myogenic module, NA
Species: Homo sapiens
Database: singleCellBase
Papers: Elucidating the fundamental fibrotic processes driving abdominal adhesion formation
Tissue: NA

Markers, PMID 32515350 (4):
- KLH41
- MYOZ2 (myozenin 2)
- MYOD1 (myogenic differentiation 1)
- CASQ2 (calsequestrin 2)
